# PD233670

Organism: Homo sapiens
Source: Probes & Drugs

Targets (6):
- AMPC: biochemical pActivity 4.55
- HTT (huntingtin): biochemical pActivity 5.45
- KDM4E (lysine demethylase 4E): biochemical pActivity 4.4
- LMNA (lamin A/C): biochemical pActivity 5.45
- MAPT (microtubule associated protein tau): biochemical pActivity 5.0
- RORC (RAR related orphan receptor C): biochemical pActivity 5.1
